GOBP_TETRAPYRROLE_CATABOLIC_PROCESS
Mus musculus, MSigDB 2026.2.Mm, GO biological process

tetrapyrrole catabolic process

Exact source: GO:0033015

Members (9):
- Blvra (biliverdin reductase A)
- Ugt1a1 (UDP glucuronosyltransferase 1 family, polypeptide A1)
- Slco1b2 (solute carrier organic anion transporter family, member 1b2)
- Hmox1 (heme oxygenase 1)
- Abcc2 (ATP-binding cassette, sub-family C member 2)
- Cubn (cubilin)
- Blvrb (biliverdin reductase B)
- Hmox2 (heme oxygenase 2)
- Urod (uroporphyrinogen decarboxylase)
